Organism: Mus musculus
Source: TFLink, small-scale evidence

Targets (1):
- Mef2c (myocyte enhancer factor 2C): inferred by curator [TRRUST]; PMID 19914232, 29087512

Transcription factor: Foxj3 (forkhead box J3)
